# PD002182

Organism: Homo sapiens
Source: Probes & Drugs

Targets (6):
- ATG4B (autophagy related 4B cysteine peptidase): biochemical pActivity 5.64
- GPR35 (G protein-coupled receptor 35): cellular pActivity 6.96
- PTPN11 (protein tyrosine phosphatase non-receptor type 11): biochemical pActivity 6.34
- RNASEH1 (ribonuclease H1): biochemical pActivity 4.65
- TLR1 (toll like receptor 1): cellular pActivity 4.78
- TLR2 (toll like receptor 2): cellular pActivity 4.78
